# mc1

Organism: Caenorhabditis elegans
Source: Alliance of Genome Resources curated wild-type expression

marginal cell, type 1.

Genes expressed here (15):
- gpa-16 (Guanine nucleotide-binding protein alpha-16 subunit): (Nematoda Life Stage, in situ reporter) PMID:34212858
- pezo-1 (Piezo-type mechanosensitive ion channel component 1): (Nematoda Life Stage, in situ reporter) PMID:35100363
- C32F10.8 (alanine transaminase): (Nematoda Life Stage, in situ reporter) PMID:34212858
- lam-3 (Laminin subunit alpha lam-3): (Nematoda Life Stage, in situ reporter) PMID:12783803
- cdh-10 (Cadherin domain-containing protein): (Nematoda Life Stage, in situ reporter) PMID:11997343
- pax-1 (Paired box protein 1 homolog): (Nematoda Life Stage, in situ reporter) PMID:24039608
- ten-1 (EGF-like domain-containing protein;Teneurin-1;Tox-GHH domain-containing protein): (Nematoda Life Stage, in situ reporter) PMID:20497576
- eat-5 (Innexin eat-5): (Nematoda Life Stage, in situ reporter) PMID:19621339
- smf-2 (NRAMP-like transporter smf-2): (Nematoda Life Stage, in situ reporter) PMID:19924247
- inx-10 (Innexin;Innexin-10): (Nematoda Life Stage, in situ reporter) PMID:19621339
- smoc-1 (Thyroglobulin type-1 domain-containing protein): (adult Ce, in situ reporter) PMID:30518528; (larva Ce, in situ reporter) PMID:30518528
- ilys-1 (lysozyme): (Nematoda Life Stage, in situ reporter) PMID:27525822
- ooc-5 (Torsin-like protein): (Nematoda Life Stage, in situ reporter) PMID:24098140
- gly-11 (Putative polypeptide N-acetylgalactosaminyltransferase 11): (Nematoda Life Stage, in situ reporter) PMID:24098140
- inx-9 (Innexin): (Nematoda Life Stage, in situ reporter) PMID:19621339

Further genes annotated to more specific terms (1):
- cyp-33E2 (CYtochrome P450 family)

Identifier: WBbt:0003709
Parent terms: is a marginal cell; part of metacorpus
Child terms with annotated genes: mc1V (1); mc1DR (1); mc1DL (1)
